Organism: Mus musculus
Source: miEAA, miRTarBase mature

microRNAs (9):
mmu-miR-181a-5p, mmu-miR-190a-5p, mmu-miR-19b-3p, mmu-miR-340-5p, mmu-miR-466d-5p, mmu-miR-466i-5p, mmu-miR-466k, mmu-miR-466l-5p, mmu-miR-675-3p

microRNA set: Sema5a
